Relations of Homo sapiens MYH8 in curated interaction databases, through Pathway Commons

MYH8 interacts with ABTB2 (BioGRID) [PMID 33961781]; ACTN2 (BioGRID) [PMID 26344197]; AGRN (BioGRID) [PMID 29872149]; AURKC (IntAct/BioGRID) [PMID 26186194, 28514442, 33961781]; CCDC69 (BioGRID) [PMID 33961781]; CDK2 (IntAct) [PMID 17353931]; CDK3 (BioGRID) [PMID 36736316]; CFAP141 (BioGRID) [PMID 33961781]; CFTR (IntAct/BioGRID) [PMID 26618866]; DNAJC12 (BioGRID) [PMID 33961781]; FKBP6 (BioGRID) [PMID 33961781]; GBA1 (BioGRID) [PMID 34644545]; H4C1 (IntAct/BioGRID) [PMID 28514442]; H4C11 (IntAct/BioGRID) [PMID 28514442]; H4C12 (IntAct/BioGRID) [PMID 28514442]; H4C13 (IntAct/BioGRID) [PMID 28514442]; H4C14 (IntAct/BioGRID) [PMID 28514442]; H4C15 (IntAct/BioGRID) [PMID 28514442]; H4C16 (IntAct/BioGRID) [PMID 28514442]; H4C2 (IntAct/BioGRID) [PMID 28514442]; H4C3 (IntAct/BioGRID) [PMID 28514442]; H4C4 (IntAct/BioGRID) [PMID 28514442]; H4C5 (IntAct/BioGRID) [PMID 28514442]; H4C6 (IntAct/BioGRID) [PMID 28514442]; H4C8 (IntAct/BioGRID) [PMID 28514442].
MYH8 interacts with H4C9 (IntAct/BioGRID) [PMID 28514442]; HDAC1 (BioGRID) [PMID 33961781]; HSPB8 (IntAct/BioGRID) [PMID 32707033]; KLHL9 (BioGRID) [PMID 33961781]; KRT40 (BioGRID) [PMID 33961781]; LATS1 (BioGRID) [PMID 33961781]; LHPP (BioGRID) [PMID 33961781]; LZTR1 (BioGRID) [PMID 33961781]; MCM2 (BioGRID) [PMID 25963833]; MECOM (BioGRID) [PMID 33961781]; MYBPC2 (IntAct/BioGRID) [PMID 23414517]; MYH13 (IntAct/BioGRID) [PMID 26496610]; MYH4 (BioGRID) [PMID 33961781]; PHB2 (IntAct) [PMID 17353931]; PRKAG2 (IntAct/BioGRID) [PMID 32707033]; PRKAR1B (BioGRID) [PMID 33961781]; ROGDI (IntAct/BioGRID) [PMID 26186194, 28514442, 33961781]; RSPH6A (BioGRID) [PMID 33961781]; SHD (BioGRID) [PMID 33961781]; SLC39A3 (BioGRID) [PMID 33961781]; SOD2 (IntAct) [PMID 17353931]; STK3 (BioGRID) [PMID 36736316]; STK4 (BioGRID) [PMID 36736316]; STYX (BioGRID) [PMID 33961781]; SUGP1 (BioGRID) [PMID 33961781].
MYH8 interacts with TLE3 (IntAct/BioGRID) [PMID 28514442, 33961781]; TPM1 (BioGRID) [PMID 26344197]; TSPAN33 (BioGRID) [PMID 33961781]; ZSCAN5A (BioGRID) [PMID 33961781].